GO term: negative regulation of toll-like receptor 4 signaling pathway
Species: Gallus gallus
Database: Gene Ontology annotations
Description: Any process that stops, prevents, or reduces the frequency, rate, or extent of toll-like receptor 4 signaling pathway.
Identifier: GO:0034144
Synonyms: negative regulation of TLR4 signaling pathway; negative regulation of toll-like receptor 4 signalling pathway
Parent terms: is a negative regulation of immune system process; is a negative regulation of signal transduction; is a regulation of toll-like receptor 4 signaling pathway
Regulates: negatively regulates toll-like receptor 4 signaling pathway
Aspect: biological process
Evidence codes: IEA electronic annotation

Genes annotated directly: involved in, IEA (6):
- DAB2IP (DAB2 interacting protein)
- MFHAS1 (malignant fibrous histiocytoma amplified sequence 1)
- NR1D1 (nuclear receptor subfamily 1 group D member 1)
- SQSTM1 (sequestosome 1)
- TAX1BP1 (Tax1 binding protein 1)
- TRIM32 (tripartite motif containing 32)
